# phosphatidylserine decarboxylase activity

Organism: Candida albicans SC5314
Source: Gene Ontology annotations
Aspect: molecular function
Evidence codes: IBA biological aspect of ancestor

Catalysis of the reaction: H+ + phosphatidyl-L-serine = CO2 + phosphatidylethanolamine.

Genes annotated directly (1):
- PSD1 (phosphatidylserine decarboxylase 1): enables, IBA

Identifier: GO:0004609
Parent terms: is a carboxy-lyase activity
